Organism: Danio rerio
Source: FishEnrichr library GO Biological Process GeneRIF Predicted zscore
Set type: genes predicted for the term from their co-expression with genes already linked to it

Genes (97):
actl6a, ahctf1, ajuba, anln, arf1, arf5, ascl1a, ascl1b, aspm, aurkb, brca2, cad, carm1, ccndx, cdc25b, cdh2, cdk1, cdk2, cdkn1ca, cdx4, celf1, cemip2, chd7, chd8, cldnk,
dbx1b, dhfr, dla, dld, dpy30, dtl, eif1axb, epha4a, esco2, ewsr1a, fbl, fezf2, fgfr1a, fzd7a, gar1, gli2b, greb1, hcfc1a, hdac1, hells, her12, hmmr, hoxd4a, igf2bp1, jam2a,
kif11, meis3, meox1, metap2b, micall2b, msgn1, myf5, ncapd2, ncaph, neurog1, nkx6-2, nog1, nolc1, notch3, nucleolin, olig4, pak4, pard6gb, pcna, pitx3, plk1, poc1b, ppp1r14aa, prpf8, qki2,
racgap1, rarab, rax, rpl36, ryk, sae1, sass6, sec31a, selenoh, selenon, serpinh1b, smarca4a, smo, sox2, ssrp1a, tnpo2a, top2a, ube2ib, uhrf1, utp25, vangl2, yap1

Set: gliogenesis (GO:0042063)
